# GO0070509 calcium ion import

Organism: Mus musculus
Source: miEAA, miRWalk GO mature

microRNAs (4):
- mmu-miR-15a-5p
- mmu-miR-26a-5p
- mmu-miR-34b-5p
- mmu-miR-425-5p
